Disease: spinocerebellar ataxia 45
Species: Drosophila melanogaster
Database: Alliance of Genome Resources disease annotations
Description: An autosomal dominant cerebellar ataxia that has material basis in heterozygous mutation in the FAT2 gene on chromosome 5q33.
Identifier: DOID:0080287
Synonyms: FAT2-RELATED CONDITION; SCA45; spinocerebellar ataxia type 45
Parent terms: is a autosomal dominant cerebellar ataxia
Evidence codes: IEA electronic annotation

Associated genes (1):
- kug (kugelei): implicated via orthology, IEA based on FAT2 (Hsa)
